# Cutis Laxa

Organism: Homo sapiens
Source: Enrichr library GeDiPNet 2023
Set type: genes associated with a disease
Resource: http://gedipnet.bicnirrh.res.in/

Genes (40):
- WDR35 (WD repeat domain 35)
- IFT43 (intraflagellar transport 43)
- FBN1 (fibrillin 1)
- PTDSS1 (phosphatidylserine synthase 1)
- FAM120AOS (family with sequence similarity 120 member A opposite strand)
- ELN (elastin)
- B3GALT6 (beta-1,3-galactosyltransferase 6)
- CD96 (CD96 molecule)
- MAN1B1 (mannosidase alpha class 1B member 1)
- RPS6KA3 (ribosomal protein S6 kinase A3)
- ATP6AP1 (ATPase H+ transporting accessory protein 1)
- GORAB (golgin, RAB6 interacting)
- WDR19 (WD repeat domain 19)
- SLC2A10 (solute carrier family 2 member 10)
- MEGF8 (multiple EGF like domains 8)
- LTBP4 (latent transforming growth factor beta binding protein 4)
- EZH2 (enhancer of zeste 2 polycomb repressive complex 2 subunit)
- ATP6V1A (ATPase H+ transporting V1 subunit A)
- GGCX (gamma-glutamyl carboxylase)
- NBAS (NBAS subunit of NRZ tethering complex)
- ATP6V0A2 (ATPase H+ transporting V0 subunit a2)
- COL5A1 (collagen type V alpha 1 chain)
- SLC7A7 (solute carrier family 7 member 7)
- SRD5A3 (steroid 5 alpha-reductase 3)
- MLXIPL (MLX interacting protein like)
- FBLN5 (fibulin 5)
- CHST3 (carbohydrate sulfotransferase 3)
- OSMR (oncostatin M receptor)
- B4GALT7 (beta-1,4-galactosyltransferase 7)
- MUS81 (MUS81 structure-specific endonuclease subunit)
- NAA10 (N-alpha-acetyltransferase 10, NatA catalytic subunit)
- ATP7A (ATPase copper transporting alpha)
- EFEMP2 (EGF-like fibulin extracellular matrix protein 2)
- PYCR1 (pyrroline-5-carboxylate reductase 1)
- GSN (gelsolin)
- ATP6V1E1 (ATPase H+ transporting V1 subunit E1)
- ALDH18A1 (aldehyde dehydrogenase 18 family member A1)
- B3GAT3 (beta-1,3-glucuronyltransferase 3)
- BCL11B (BCL11 transcription factor B)
- ABCC6 (ATP binding cassette subfamily C member 6)
